Organism: Rattus norvegicus
Source: Gene Ontology annotations
Aspect: biological process
Evidence codes: IEA electronic annotation; ISO sequence orthology

Genes annotated directly (1):
- Niban2 (niban apoptosis regulator 2): involved in, IEA; ISO

Further genes annotated to more specific terms (4):
Cga Foxd1 Tbx3 Tmf1

GO term: gonadotropin secretion
The regulated release of a gonadotropin, any hormone that stimulates the gonads, especially follicle-stimulating hormone and luteinizing hormone.
Identifier: GO:0032274
Synonyms: gonadotrophin secretion
Parent terms: is a hormone secretion
Child terms with annotated genes: luteinizing hormone secretion (4); follicle-stimulating hormone secretion (2)
